# rough endoplasmic reticulum membrane

Organism: Sus scrofa
Source: Gene Ontology annotations
Aspect: cellular component
Evidence codes: IBA biological aspect of ancestor; IEA electronic annotation; ISS sequence or structural similarity

The lipid bilayer surrounding the rough endoplasmic reticulum.

Genes annotated directly (2):
- MACO1 (macoilin 1): is active in, IBA | located in, IEA; ISS
- UBA1 (ubiquitin like modifier activating enzyme 1): colocalizes with, IEA

Genes annotated directly: located in, IEA (7):
PIGA, PLOD2, PLOD1, PI4KB, CCDC47, SUCO, TMEM97

Further genes annotated to more specific terms (33):
RPS15 RPS23 SEC61G RPS21 SEC63 RPL27 RPS29 RPL10 RPS17 RPL6 RPS18 RPL31 EPM2A RPL23 RPSA RPL22 RPS3 RPS16 RPS28 SEC61B RPL32 UBA52 RPL11 RPS26 SRPRA
ALG5 RPL36AL RPS20 RPL35 RPL29 SEC61A1 SRPRB RPL14

Identifier: GO:0030867
Synonyms: RER membrane; rough ER membrane
Parent terms: is a endoplasmic reticulum membrane; is a bounding membrane of organelle; part of rough endoplasmic reticulum
Child terms with annotated genes: signal recognition particle receptor complex (2); endoplasmic reticulum Sec complex (1); translocon complex (3); cytoplasmic side of rough endoplasmic reticulum membrane (27)
